Organism: Homo sapiens
Source: Harmonizome dataset NURSA Protein Complexes
Set type: protein complex
Association: protein-protein complex associations by identification of protein in complex recovered using IP-MS
Measurement: protein complex by immuno-precipitation followed by mass spectrometry

Genes (276):
ACTG1, ACTG2, ACTL6A, AHCTF1, AHNAK, ALYREF, ANLN, ANXA2, API5, AQR, ARF4, ARF5, ARFGAP2, ARHGEF2, BCAS2, BCL7B, BLM, CAPZB, CCAR2, CCDC88A, CCT2, CCT4, CCT7, CCT8, CDC42EP4,
CDK9, CDKN2AIP, CHD5, CKAP5, CLASP1, COIL, COPA, COPZ1, CSNK2A2, CSNK2B, CSTF3, CTNND1, DCD, DDB1, DDX17, DDX19A, DDX21, DDX39A, DDX3X, DDX3Y, DDX42, DDX46, DDX5, DEK, DHX15,
DIMT1, DKC1, DNAH8, DNM2, DNM3, DSP, EEA1, EEF1A1, EEF1A2, EEF2, EFTUD2, EIF2S1, EIF2S2, EIF4A2, EIF4A3, EIF5B, ELOA, ELOC, EPB41L2, EPRS1, EPS8L3, EXOSC4, FHL2, FIP1L1, FLNA,
FLYWCH1, GAPDH, GATAD2A, GATAD2B, GCN1, GTF2H4, GTF2I, GTF3C4, H2AC7, H2BC10, HCFC1, HDAC1, HDLBP, HEATR1, HLTF, HMG20B, HNRNPK, HNRNPL, HNRNPLL, HNRNPM, HNRNPU, HP1BP3, HSP90AA1, HSP90AB1, HSPA1B,
HSPA2, HSPA5, HSPA6, HSPA8, IPO7, IQGAP1, IRX4, JUNB, KCTD3, KDM1A, KHSRP, KIAA1958, KIF11, KIF22, KIF23, KIFC1, KPNA2, LIG3, LMNA, LRRC40, MAD1L1, MAGED2, MAP7D3, MATR3, MDC1,
MEF2D, MKI67, MOCS1, MSH2, MSH6, MTA2, MYO1E, NACC1, NAT10, NDRG1, NFATC2IP, NHP2, NLE1, NMNAT1, NOLC1, NONO, NOP10, NOP56, NPM1, NRBP1, NTPCR, NUDC, NUMA1, NUP155, PARP1,
PBRM1, PCBP1, PCBP2, PCBP3, PDXDC1, PFKP, PHF8, PIAS1, PLEKHG4B, PLIN3, POLD2, POLDIP3, POLR1A, POLR1B, POLR1C, POLR1D, POLR1E, POLR1G, POLR2E, PPIB, PPP1CB, PRDM10, PRDX1, PRKDC, PRPF19,
PRPF31, PRPF40A, PRPH, PSMA5, PSMD14, PTBP1, PWP2, QKI, RAB14, RAB33B, RAB5B, RACGAP1, RAD50, RANBP2, RAVER1, RBBP4, RBBP5, RBBP7, RBM14, RBM17, RBM25, RBM28, RBMX, RBMXL2, RCOR1,
RFC1, RFC2, RFC3, RFC4, RFC5, RIF1, RPL11, RPL17, RPLP0, RPRD2, RPS8, RTF1, RUVBL1, RUVBL2, SEPTIN2, SEPTIN8, SEPTIN9, SF3B1, SF3B2, SFPQ, SLC46A3, SLX9, SMARCA2, SMARCA4, SMARCA5,
SMARCB1, SMARCC2, SMC2, SMC3, SNRNP200, SNRPE, SNRPG, SNW1, SPEG, SPTBN1, SRP14, TAF6, TANC1, TARDBP, TBL3, TBPL2, TCOF1, TFPT, TOP1, TOP1MT, TOP2A, TOP2B, TPR, TRIM28, TRIP13,
TRMT112, TSC22D4, TUBA1C, TUBA3E, TUBB, TUBB2A, TUBB4B, TUBB6, TUBB7P, TXN, U2AF1, UBA52, UBE2K, UBTF, VIM, WAPL, WDR36, WRNIP1, WTAP, XPO1, XRCC6, YLPM1, YWHAE, ZFC3H1, ZNF598,
ZZZ3

Set: BL2752 (LCOR)
